Organism: Bos taurus
Source: Gene Ontology annotations
Aspect: molecular function
Evidence codes: IBA biological aspect of ancestor; IEA electronic annotation

Genes annotated directly (1):
- PHGDH: enables, IEA; IBA

GO term: phosphoglycerate dehydrogenase activity
Catalysis of the reaction: 3-phosphoglycerate + NAD+ = 3-phosphohydroxypyruvate + NADH + H+.
Identifier: GO:0004617
Parent terms: is a oxidoreductase activity, acting on the CH-OH group of donors, NAD or NADP as acceptor
